# SHC-related events triggered by IGF1R

Organism: Homo sapiens
Source: Harmonizome dataset Reactome Pathways
Set type: pathway
Association: protein-pathway associations from curated pathways
Measurement: association by literature curation

Genes (25):
- PTPN11 (protein tyrosine phosphatase non-receptor type 11)
- MAP2K2 (mitogen-activated protein kinase kinase 2)
- MAPK1 (mitogen-activated protein kinase 1)
- SHC3 (SHC adaptor protein 3)
- NRAS (NRAS proto-oncogene, GTPase)
- MAP2K1 (mitogen-activated protein kinase kinase 1)
- SHC2 (SHC adaptor protein 2)
- YWHAB (tyrosine 3-monooxygenase/tryptophan 5-monooxygenase activation protein beta)
- JAK1 (Janus kinase 1)
- IL6 (interleukin 6)
- HRAS (HRas proto-oncogene, GTPase)
- CDK1 (cyclin dependent kinase 1)
- IL6ST (interleukin 6 cytokine family signal transducer)
- IL6R (interleukin 6 receptor)
- KRAS (KRas proto-oncogene, GTPase)
- IGF2 (insulin like growth factor 2)
- IGF1R (insulin like growth factor 1 receptor)
- IGF1 (insulin like growth factor 1)
- TYK2 (tyrosine kinase 2)
- MAPK3 (mitogen-activated protein kinase 3)
- SOS1 (SOS Ras/Rac guanine nucleotide exchange factor 1)
- RAF1 (Raf-1 proto-oncogene, serine/threonine kinase)
- JAK2 (Janus kinase 2)
- GRB2 (growth factor receptor bound protein 2)
- SHC1 (SHC adaptor protein 1)

Link: http://www.reactome.org/PathwayBrowser/#/R-HSA-2428933
